Organism: Homo sapiens
Source: Enrichr library Virus-Host PPI P-HIPSTer 2020
Set type: human proteins that interact, or are predicted to interact, with a virus or viral protein
Resource: http://phipster.org/

Genes (10):
AP2A1, APP, ATM, BRCA1, GRB2, PCK1, SRC, STAT1, STAT3, UBC

Gene list: Human adenovirus 19 protease (gene: L3)
